Organism: Canis lupus familiaris
Source: Gene Ontology annotations
Aspect: biological process
Evidence codes: IEA electronic annotation

Genes annotated directly (2):
- FURIN (furin, paired basic amino acid cleaving enzyme): involved in, IEA
- PCSK6 (proprotein convertase subtilisin/kexin type 6): involved in, IEA

GO term: nerve growth factor production
The appearance of nerve growth factor (NGF) due to biosynthesis or secretion by cells in a neuron's target field, resulting in an increase in its intracellular or extracellular levels.
Identifier: GO:0032902
Synonyms: beta-nerve growth factor production; NGF production
Parent terms: is a neurotrophin production
